# CHD7 (chromodomain helicase DNA binding protein 7) (part 4 of 6)

Organism: Homo sapiens
Source: GTRD 20.06
Method: at least one ChIP-seq meta-cluster of the factor in the promoter, -1000 to +100 bp from the transcription start site

Bound genes, continued:
ENSG00000235513, AIG1P1, RERG, AC093607.1, RBBP5, SPARC, ACOX2, SGPP1, ENSG00000249378, HEY2-AS1, HOXB1, TRIB2, AFF3, CHST12, FMNL1, RAB27A, EMID1, SLC4A2, ENSG00000257135, PELP1-DT, ZNF721, MRPL10, ENSG00000254131, UROS, ENSG00000280359,
GLDN, SSB, PACSIN3, PLSCR3, CTDSPL2, LOC124900426, PIRAT1, ZNF892, FAM76B, ENSG00000246560, TANAR, RN7SL66P, SALL4, AC012409.3, PSMG3-AS1, PDZD7, SLC43A1, KBTBD11-AS1, TUBB2A, P4HA2, SNAP25, ERLIN1, SETD9, RPSAP31, KHDRBS1,
RIN2, ENSG00000272086, ZC3HC1, CRBN, SLCO4A1-AS1, DPH5, URI1, ARFIP1, ENSG00000228322, COPB2-DT, AIFM1, NAMPT-AS1, LUZP1, VIT, GOLPH3L, SUB1, PTPN6, AC008522.1, ENSG00000231160, AL512625.2, NADSYN1, AL691482.3, KCNAB1, LOC102724700, ENSG00000226059,
ATP6V1B1, COPS3, SNORD114-23, LINC03126, ENSG00000158169, ENSG00000248727, AL139002.1, ENSG00000279275, ENSG00000232081, ENSG00000223353, ENSG00000225513, CR1L, PYGL, ENSG00000231703, ETNK1, AC034206.1, AC009088.3, CCR7, GMEB1, PDCD6IP, MATN2, UPF1, ENSG00000235010, NT5DC3, LINC00678,
NPR3, CCKBR, NDUFAF2, C8orf74, ST3GAL5, CDH9, ZBTB41, ZNF532, GXYLT2, IGHMBP2, CA8, ATG10, LOC105372969, NEK4, PLAGL2, CPAMD8, FBXL13, INSYN2A, RHBDD2, TMEM128, MYZAP, LOC107986277, GLRA3, PCDHB16, SETX,
MIR6068, MLLT1, ENSG00000249240, LINC02418, AC011509.2, ZNF709, SVBP, ENSG00000230457, SMAD2, EIF3E, PLEKHM1P1, NBPF1, RAB3GAP1, FAM107A, ENSG00000250222, BX255925.1, RDH13, ENSG00000249740, IKZF3, CDC50B, NELFA, ENSG00000279036, TTLL9, AMZ2P1, SCAT2,
AC103564.1, VPS54, PCED1B-AS1, ATAT1, LRBA-AS1, PRRX1, AL392023.1, GRM2, ZNF644, MIR3193, ENSG00000235035, SDR16C5, AL049780.2, CDHR2, SAMD13, ZNF282, PPP1R17, LRRC47, KRABD2, ADAMTS18, COL6A4P1, OVOL1, EXOSC1, CEP164P1, RN7SL523P,
RALY, WDR11, DDAH1, MICAL2, ENSG00000254979, FOXN3, TAS2R7, ADCY8, ZBED6, ZNF57, PFKM, TCP11, COL17A1, AKAP3, SOD2, SLC26A7, SLC25A34, BMP1, SVOPL, RGS14, PNMA8B, AP4B1, JUNB, SFPQ, TMEM132B,
HSD17B6, BACE1, AGPAT1, ENSG00000201628, RBPMS2, RNF139, TENT2, ENSG00000272250, MAPKAPK5, ENSG00000279781, ENSG00000259171, SEMA6D, INO80C, PRSS27, ANKRD34C-AS1, EVA1A, NFS1, LACTB2, TTC33, BCL2L12, MRPL3, ENSG00000239828, ZNF826P, SERTAD4, SH3BP5,
GAL, RNA5SP174, AL139286.2, MASTL, GPRIN2, ENSG00000166272, ENSG00000259424, DAND5, RPS17P7, NR2F2, AC084018.2, PKN1, TMEM191A, ESD, ENSG00000279692, RPS23, FLT3, ABCC4, PACS2, MAIP1, PLIN3, TAGLN, CCSAP, F10-AS1, AL136361.1,
CCT5, PKN2, OVOL3, PSME3IP1, NAA16, GGNBP2, ENSG00000256825, NFIA, TCEANC2, STAT6, RNY4P37, ENSG00000267692, SIRT5, PHF1, ENSG00000283467, KCTD6, POU6F2, EPPIN, VDAC1, RN7SL145P, ENSG00000224671, MTCO1P20, FCRLA, ENSG00000260782, MPG,
AC108025.1, CTXND1, ENSG00000279735, ENSG00000177822, MYO1H, WWP1-AS1, AC242426.2, LRCH1, HNRNPAB, FSCN3, PLSCR4, GNB4, ENSG00000280186, GRM3, ORC4, HDAC9, LINC00662, ENSG00000252211, ENSG00000259474, ENSG00000256925, SUCLG2-DT, ZBTB12, MAPK12, APRT, LINC01686,
PLEKHG1, PEX5, ENSG00000279772, GALNT14, ENSG00000232554, STIM1, ENSG00000250343, RNU6ATAC34P, NPM2, HNRNPH3, ENSG00000124224, MCF2L2, PPFIA1, ALX3, BCAN-AS2, HCFC1R1, TMEM184A, MICB, MXI1, AC093010.2, SCGB3A2, FOXO3, PARAIL, GPR39, FRMD6-AS1,
LINC01730, MRPL9, KDM8, SERTAD1, ZIC1, ENSG00000272081, LIMS2, ANO4, RN7SL700P, ROMO1, FBXO4, SNORD116-15, CCT8, ERN2, SLC15A2, SMAP2, LINC00926, PTHLH, CCT3P1, MBOAT2, SLC7A4, HILPDA-AS1, NME2, CIRBP, AC009951.5,
SLC6A20, CD82, TBX5-AS1, SEC63, NOC4L, TRMT44, RPL7AP80, LRRC28, LOC124900285, NID2, FBXO30, LOC730098, ENSG00000248235, BAALC, RPS20P28, DKK3, MIR4435-2HG, BAHD1, STN1, SLC38A1, AP4M1, AC091180.5, AC102945.1, GFAP, AC064801.1,
CYP46A1, NGRN, RGS10, RPS21P5, CHST4, WSCD1, ZSWIM4, SCTR-AS1, ENSG00000283563, HPF1, ENSG00000234445, PCDHB17P, RNU6-84P, ENSG00000281721, ENSG00000270780, BMPR1A, LTBP2, GPSM3, MAP7D1, MIR378D2HG, SMIM5, MOB1A, ZYG11A, MAP3K7, RPL5,
FAM117B, ENSG00000256902, LINC02762, LEMD2, CLK3, MAPK6, INPP5A, AP1S2, AC010894.3, IGF2BP2, PURG, RNU5A-7P, CTTNBP2, CCL28, LINC01585, PLAC9P1, C17orf67, HNRNPDL, RTP1, FBXO32, CPZ, EP400, SCARNA16, ENSG00000273184, MIB1,
TMEM201, CLU, POLR1E, MRPL33, RALB, WFDC2, TRA2B, SPIRE2, ZIC2, ENSG00000231747, KLHL9, AKAP6, LOC105369558, PHF20, KCNE5, SHISAL2B, FBXO11, VHL, NEUROG3, ANKRD13C-DT, DDAH2, ENSG00000233528, SEMA3A, FEM1B, CX3CL1,
AC023034.2, SSBL3P, MIR208A, U91328.2, SAT1, TRBV6-1, ENSG00000232979, AL354861.3, ZEB2-AS1, NICN1, CLTRN, OSBPL10, BANP, ENSG00000228798, U8, IFITM1, CACUL1, B4GALNT3, AC079790.1, PLAC1, MAGI1, MATN1-AS1, SUPT16H, MINDY2-DT, CNOT3,
CKAP4, BTBD8, LOC124900414, RC3H2, AC073263.1, SIRT1, MIR1915HG, METTL14, TRPM3, CABCOCO1, CITED2, PRSS35, LPCAT4, PLAAT3, GHRHR, ENSG00000280155, CDIPTOSP, ENSG00000279253, DGLUCY, SCN3A, SLC10A7, CA14, ANKRD37, ZNF207, ARSK,
NOL12, NHERF1, KCNK15, DDX17, PCCA, ENSG00000251171, ENSG00000214145, CRYAB, ZMYND11, GLMN, RPS24P4, ZNF800, CARS2, DENND3, DOCK5, ZC3H4, ENSG00000231711, SH2D3C, ENSG00000283412, RRAS2, RAP2B, IGLV8-61, RAB6B, EIF2D, TKTL2,
HMGA1, ENSG00000203804, MAP3K6, IPO5, PPIL1, EN1, PRPSAP2, CFAP276, CLCA4, ANKRD42-DT, ENSG00000224361, LOC283299, A2M, CDK5, IGDCC4, RPL41, NMT2, RAB32, NAP1L4, VTA1, QSER1, JTB, VARS1, SLC4A7, TSPAN9,
RBCK1, ENSG00000259374, ADM5, WIPF1, STEAP4, MIR27A, MRTFA, AMD1, ZFAS1, CTSB, CAV2-DT, LOC102723305, CTSA, ARHGEF26, MED13, PIGQ, KCNH7, PPP2CB, PNMA1, HOMER1, AL358613.2, NTF3, ENSG00000236751, ENSG00000255104, VAX2,
TMEM116, DCTN1, AL121906.1, GAPLINC, RNF111, SNRPA1, IDE, ERGIC1, PCDH9-AS2, KRTAP19-5, KAZALD1-DT, AL135960.1, AL603840.1, ENSG00000213536, RNPEPL1, NCAM1, ATP2B2, GALNT6, AL691403.2, AKIRIN1, AL137798.1, PITPNM1, LCA5L, MTMR12, HNRNPUL1,
ENSG00000280530, ENSG00000255443, HYOU1, RPL10, HMCN2, ZNF543, MIR3663, ZNF747-DT, UBXN10, LOC101928053, SMARCA4, CABP1-DT, AL355297.3, SCUBE3, AC096920.1, LOC107986178, USHBP1, EBAG9, ENSG00000278939, ERMAP, LOC124900409, CCDC85C, USP31, LUCAT1, RAPGEF4,
KRTAP9-1, EML2, ENSG00000213673, METRNL, HCG9, AC004160.1, EIF2B2, MYBPHL, SRF, FAM86GP, ENSG00000254860, PLEKHA5, RNA5SP493, CHPT1, CNN1, ITGA4, STXBP4, AC092807.3, CAMKV, MIR4710, ANKRD11-AS2, STK17A, EXOSC6, ENSG00000230385, RAB3IP,
ZNF286A, RMI1, BRAT1, RGL1, LYRM2, GLI3, TMEM14B, ESR2, ABCB9, RNU6-397P, MOK, WT1-AS, TMEM278, RCOR1, PITPNA, PXN, B3GNT6, FAM229B, AL132801.1, PRR3, ZFP69B, PASK, ELP5, LRRC8D, ENSG00000258793,
LINC00901, STAT2, CAPN1, YBX3, OR8T1P, RTKN, LOC105375781, PPP2R1A, ENSG00000250770, CYP2J2, SPTB, IQANK1, CENPL, SPATA13, MPP1, FRAS1, DSC2, MIR7156, LINC01969, PVR, CD3E, SYNE3-AS1, AL109741.3, LTO1, DTNA,
AC027702.1, ENSG00000202360, DMPK, CPEB2, NCR3LG1, ARHGAP32, AC019131.1, UPK3B, PLCE1-AS1, AKR1A1, SKP1, IGF2BP1, ENSG00000230832, NOSTRIN, CTTNBP2NL, DUSP19, AAGAB, TEN1-CDK3, ANAPC4, RPL26, CCNI, JADE1, ENSG00000280302, MEX3A, MIR4422HG,
AL133467.2, TGIF2-RAB5IF, NSD1, COL4A1, PTPRR, MAK16, AL355802.3, LINC01353, ENSG00000270705, RCCD1, HDAC7, CDKN1B, ENSG00000133808, AL355073.1, SLC12A9, LINC01285, WDR31, COMMD3, PARP12, RNH1, REL-DT, SBNO1-AS1, NOP35P1, FEZ2, MCCC1,
AMFR, MSI2, TTC6, AL139383.1, ADI1, GRK5, CIBAR2, LATS2, ENSG00000233190, OAZ3, ESRRG, WDR33, ENSG00000236474, FOXA1, DNM1, CENPB, LIAS, GFRA3, AL136307.1, SQOR, OSGIN2, RPL21P98, BLOC1S1, AP4E1, LRRC8C-DT,
AC080013.5, RPP14, MIR325HG, FER1L5, ABCG2, ENSG00000228043, ENSG00000279160, GUSBP5, ALG9, ENSG00000230183, NACA, ESCO1, SLC39A3, PRKCB, TM4SF18, CUEDC2, LRBA, RAB3GAP2, ADAM9, AL392046.1, FOXP1, SLC25A3, KCNS1, RNU6-1327P, KIF7,
ENSG00000260443, NDUFS7, F2R, ARPC4, CHAC1, AP005121.1, ENSG00000280229, CHMP5, ENSG00000249352, KRI1, HIPK2, RAD23A, CCDC162P, FGFR2, TMCC2, LRRC27, CLDN2, AC246785.3, HSD52, EPS15L1, CELA2A, NODAL, CLOCK, LHX6, AC009570.1,
CEROX1, TTI2, ENSG00000279617, CCN1, ARHGAP26, C17orf75, NAALAD2, ST3GAL2, PLEKHG4, PALB2, LRRC8B, RNA5SP202, JADE3, BAZ1A, MCTS2, AC106037.3, LOC646548, SLC19A3, SRSF6, TTC39C-AS1, PPP2R2B, AC060234.3, AC010857.1, PTF1A, TADA3,
LINGO1, RBM17, MIR5708, WDR43, ENSG00000144455, DUS2, NUP58, CD300A, HEBP1, MAPK1, ISL1-DT, LINC00339, AF107885.2, SGO2, YPEL5, DCX, AP005203.1, MRPS28, CARMIL1, ST3GAL4, ZNF639, AC012409.1, RPL31P24, LINC01895, EIF4E3,
STRIP1, HNRNPKP3, LOC105373888, SORBS2-AS1, KRTAP13-4, IL15, CCDC70, RNF123, ADGRF3, ATP5MF-PTCD1, ENSG00000254271, LNX1, AC022182.1, CYYR1, MAP3K8, NOP53-AS1, SPIN1, TRIP11, MCFD2, NDUFB2-AS1, ACTN2, FIGLA, ENSG00000280135, ENSG00000235944, ENSG00000279497,
ACOT13, RNU6-1291P, LOC105376892, ATP8B1-AS1, LINC03008, HIST2H2AA3, YWHAZ, AC009127.1, WFIKKN2, VAV3, MIR4694, SGIP1, ENSG00000233236, CREG2, CRY2, ENSG00000280233, MAP1LC3A, ABHD11, PIP4K2C, CAMK2A, ENSG00000224637, CFAP298, MIR548H3, CROCC, MGAT3,
CRYGD, PACRG-AS1, AC012508.2, C16orf89, TMEM121B, ENSG00000260908, NAGLU, FOSL2-AS1, CARHSP1-DT, SNORD121B, LOC124904917, CDH1, GRHL2-DT, SNX31, G3BP2, GDAP1, FAT3, MUC12, VDAC3, TRD-AS1, LRRC56, SLC25A19, SPATA4, NEMP2, DNAJC25-GNG10,
TRCG1P, DSP-AS1, COPS4, ADAMTS15, STOML2, LINC02387, NBPF3, RHOQ-AS1, NUDT3, ARHGEF38, ALDH3A1, LUZP2, SNORD2, ZNF76, FUZ, TTC7B, PLIN5, BRF2, CNOT2, NMD3, TSTD3, ABI3BP, FILIP1, OSGEP, MAN1A2,
ENSG00000202344, RAI14, CENATAC, PHF11, RNF214, TRAPPC9, ENSG00000230658, BNC2, PTPN11, ATXN7L3, RALGPS1, ENSG00000275134, ATP5PO, ENSG00000279811, TRPV3, STRADA, ENSG00000257129, ENSG00000205464, ZNF441, TMEM182, PTPN4, LINC01844, HM13, TRIM24, WBP4,
GREB1L-DT, NADK, GIT1, NEAT1, TMEM200B, SRRM2-AS1, SULT1A2, RHOBTB2, LINC01770, RNU4-24P, CIC, XKR4-AS1, RASA3, PPP1R21, GAD1, AL049775.3, BHLHE40-AS1, MTERF1, KCND2, IL6, STK17B, CEACAM21, CAT, PBXIP1, RTN3,
ENSG00000242387, MRNIP-DT, LOC105370103, SHTN1, HEXD, TRMT13, AP003555.1, AC004825.2, KCNQ4, CCND2, CTDSPL, SLC25A1, PPP1R3E, ENSG00000279608, ZNF763, ENSG00000260282, CASP10, BIRC2, PSMD14-DT, ENSG00000224505, DUSP11, AURKA, RUNDC3A, SPEN, AC019209.1,
AL121987.1, KCNQ3, YPEL4, TMEM14A, ENSG00000226767, BAG5, SPAST, ARK2N, DOCK10, LINC02331, PABIR3, ENSG00000259162, MIR3154, AC105345.1, STARD6, LINC01433, KAT8, USP36, SCRN1, C1orf94, LRRC23, ENSG00000279716, ENSG00000215878, ENSG00000267432, SEC22C,
H2BC8, ABCB10, HMGN1P33, HNRNPA3, LINC01708, RN7SL831P, ESRP2, IL11RA, SOCS2-AS1, PPP1R12C, RDH10, FNBP4, UNC79, GCNT2P1, ENSG00000248458, AC091820.2, CSTA, SPRING1, ANKRD34A, RCE1, MPPED2, MIR124-1HG, RIPPLY2, AC012150.1, ENSG00000228624,
IQCH, ST8SIA4, SRP9, FOXK2, RNF135, EEF1G, SUMO1, CYLD, ITPR1, LRRC37A5P, ENSG00000225741, ENSG00000231841, MKNK2, SHISA9, LOC124901186, ENSG00000225098, MANCR, AC022154.1, ARHGAP44-AS1, FKBP9, NEGR1-IT1, RPL13AP20, SRSF4, LIF-AS2, TRAPPC6B,
ENSG00000204352, IMPACT, CRLF1, LAMP5, COQ10B, PUS7L, LOC105371956, ENSG00000270347, TSPAN31, MKRN1, ACP3, ANKRD2, IGSF21, RN7SKP92, BDH1, CEP295NL, EIF2B1, B3GNT5, C19orf48P, TEK, MUSK, CLEC4OP, ENSG00000233529, ENSG00000229715, NR2C2AP,
MME, SNRNP70, SPAG1, GSX2, HERC4, AC084398.2, HMGB1P35, GTF2H4, AC026785.3, CFAP210, BCL2L1, SLC27A3, MMD2, YWHAH, ATP6V1F, UBE2K, SLC38A2-AS1, RNF10, TSLIG3C, PACRG-AS3, LINC02511, SHF, GPR37, TMEM59, AF111167.1,
TSC22D2, TRAJ7, GPRASP2, IRF2, C19orf85, EXOG, ENSG00000269014, HNRNPK, ENSG00000262304, LOC124900219, MIR4664, LINC02139, IDH3G, PLA2G12A, CTSK, AC098614.1, AC020910.5, BNIP3P25, AC025271.3, LURAP1L-AS1, ENSG00000234518, MXRA7, LINC01513, AC124067.2, PYM1,
AL133346.1, AC022079.2, IRF2-DT, TMBIM1, VIRMA-DT, LINC01203, PLEKHA8, FBXO39, ANKRD10, SAMHD1, GPLD1, ENSG00000231513, ENSG00000249026, ZNF430, ZNF28, RNF145, SMARCAL1, ENSG00000260702, SLC25A6, AP000757.2, ENSG00000234509, AP000697.1, BPTF, SRGAP3, TAPT1,
ARMH1, RFX6, TPRX1, ENSG00000186493, ATXN1L, ENSG00000228143, FAM219A, PITPNA-AS1, AC078777.1, ANKRD65, AC084346.1, NUP214, DLGAP5, LRCH3, FN3K, AC068880.3, MIR155HG, RIGI, TRAPPC5, AL136376.1, PFKP, AP000785.1, LOC124905119, PHOSPHO2, TM7SF3,
RHOBTB2-AS1, LINC02596, RASSF8-AS1, ENSG00000277511, SLC39A12, NDFIP1, HDAC11, ADAR, DPP10, KCNAB2, IRS1, C1orf210, EPHA1, ZNF747, MIR320C1, ENSG00000253919, ENSG00000122872, PDK2, WDR55, CCNE1, EPS8L2, INO80B, ZC3H6, SEZ6L2, NUDT16L2P,
SUSD5, ADAMTS19, PDE4DIP, FBXL16, SNCB, YY1AP1, LRRC52, RNU7-194P, MIR302D, AC105137.2, LINC02265, AC004494.1, ZNF384, PTTG1IP, RNVU1-3, ANKRD40, AC023830.2, NPAS1, GRIK3, AL162412.1, LINC00487, AC008735.1, RNA5SP349, AP001160.2, ENSG00000258179,
GAA, QNG1, FDFT1, USP48, FKBP7, ENSG00000224479, ENSG00000254929, HPSE, FGF20, DNAAF4-CCPG1, AC020905.1, GABBR2, RBL2, PCM1, VAT1L, FAM193B, NBPF21P, SMAD1-AS2, LINC01056, BAIAP3, GJB6, SDAD1, AP003119.1, HELZ2, LINC02790,
AL139035.1, GPT, GRAMD4, TRBV4-2, PPARG, AC020656.1, AC087280.2, TUT7, LINC00687, AL450344.3, AF096876.1, ATXN2L, LMTK3, IGHV3-72, LINC00574, CDYL2, GPX4, ENSG00000260342, RNU1-5P, ENSG00000257649, EVX1, PLAC8, GLMP, ENSG00000258325, SMG1P3,
TAF6L, BCL2, ZNF514, AF181450.1, SIRAL2, ENSG00000281938, TFPI, MEST, ENSG00000270512, EN2-DT, RBM8A, LOC107986453, ENSG00000257433, IRX2, PELO-AS1, HABP2, VXN, TPBGL, TEAD3, NANOG, NARS1, EAF2, CCDC149, NUBPL, AL121917.2,
PKMYT1, ENSG00000275625, SLC25A13, KDR, CNOT10, ENSG00000255966, GRK6, RIMKLB, NPDC1, NDUFAF1, C6orf141, SLC1A2-AS2, CTBP1, CD47, LOC124902815, DUSP26, MAP4, ARHGEF10, ZNF25-DT, PIK3R1, AC015726.2, ZNF575, NCAPD3, FMC1-LUC7L2, PDGFRL,
LCN2, TBX22, EXTL3, FASTKD5, MYL3, GTF3C2, GS1-24F4.2, ENSG00000271855, PLOD1, LOC101929470, AC107373.2, SSR1, CFAP410, CR2, ZNF808, MTCL3, IL6ST-DT, DISP1, KLHL6-AS1, LSR, FSCN1, LIN28B-AS1, ZNF627, APAF1, H1-3,
SAXO4, SLC7A1, ERBB4, FOXI2, MRPS21P8, DRC12, ENSG00000236347, CAPNS1, FBXO3, SESTD1, ENSG00000224086, SACK1F, OR10Q2P, ABCC10, SCPEP1, SYF2, DRD3, LINC01639, KRTAP2-3, ADAMTSL5, SLC35D4, ENSG00000269054, MVB12B, DKK2-AS2, LOC100132078,
WDR3, GDF11, SMC4, GSK3B-DT, CD247, EIF2A, BANK1, ENSG00000261092, FTX, ENSG00000237027, AC027335.1, PCGF1, CCR6, VPS13B, LAPTM4A, TSHZ2, AMN1, RPS29, NINL, AL445685.1, ENSG00000251584, POLD3, STARD3, GNAT2, SKIL,
AC022784.3, LCT-AS1, LOC124906712, ANKRD26, AC121338.1, MED12L, GNG2, C19orf33, RNY4P14, ENSG00000176124, TSC1, HOXB9, PHGDH, GABARAP, CDC42BPA, AC078846.1, TRIM32, ENSG00000258658, ZNF408, CCDC86, INPP5B, LINC01583, ELOVL6, ENSG00000234690, PROCA1,
ENSG00000280607, MSX1, ENSG00000248767, ZC3H12A, MOAP1, OR6C74, MPP2, MISFA, GZMK, WRN, DAOA, SERBP1, WRAP53, ENSG00000158747, LINC00620, DHRS12, NUP210L, ISOC1, DOCK4, DDX59-AS1, LCORL, TRPS1, ENSG00000264914, TSKU, KCNA2,
SHB, B3GALT9, BCRP2, ETNPPL, CIP2A, STON1-GTF2A1L, CABIN1, ENSG00000280035, CIB2, ENSG00000253669, RANBP3-DT, TMEM167B-DT, MAP2K7, NPY1R, METTL15, ENSG00000229647, SH3BP2, PMS2, ENSG00000235609, DUS1L, BNIP2, MT-TS2, DUOXA2, KLF6, SLC25A53,
ZNF781, LOC124904695, APH1B, EFCAB14, HINFP, TRMU, BRD8, ENSG00000276507, GPR19, RNA5SP107, DAB1, MIR629, PIP5K1B, LINC00972, PTH1R, LINC02015, INAFM1, CEP15, VDR, MIR5188, ENSG00000167807, MAPK11, AL158151.3, PADI1, SPMIP7,
ACTR3, RNA5SP101, LOC105370047, SRSF9, AC020978.4, GGACT, SH3BP4, ENSG00000226355, GPSM1, AC025031.4, PPP1R13B, DENND2C, ZNF358, RASAL2, LDHBP3, ITPRID2, LHFPL3, PHKB, BRAF, HRG, LMTK1, TAAR7P, KREMEN2, ENSG00000257252, TXLNA,
ENSG00000230918, MYMX, AIDA, HAUS7, AL359182.1, AC092810.3, TTC1, ZNF32, ENSG00000254453, SLC25A21-AS1, CMTR1, CFAP263, GNG5, AC110760.1, GRM5, ISG20L2, LOC124907880, CYTH4, SPX, HS3ST2, NSMCE2, DYNC1H1, SYNE2, PRELID3BP11, SNRPA1-DT,
TMEM163, LPP-AS2, AL359979.1, ENSG00000227487, MARVELD1, NUDT1, CDC25B, RBM45, CAST, SDHC, ATP13A3, ALG8, AC090527.3, UBXN2A, S100PBP, ITPKB, ENSG00000244286, MARK2, CYP4B1, EBF4, AK1, LOC124903387, ENSG00000272135, RNU6-874P, LOC105372165,
BRD2, TOR1AIP1, SRPX2, KCNK4-CATSPERZ, PTCH2, SLC25A45, FBXO17, FBXL5, SNHG12, GSK3B, ENSG00000279956, ENSG00000133961, ENSG00000233383, AP000355.1, AMBRA1, DERL2, ENSG00000239510, STEAP1, MAF1, RNU1-74P, MIR302C, FGD4, LZTS2, EIF1, MIF4GD-DT,
KLF16, NECTIN1, PPP6R1, SUCO, ENSG00000186369, SRRM3, RXRG, CSRNP3, ETV1, OSTN-AS1, KDM5B, ENSG00000240219, CERS4, ECT2L, CPSF4, ENSG00000258675, MIR1915, ANKRD34B, OSBPL8, MIR3161, AP005202.1, SAXO1, TMED4, SUPV3L1, TMEM244,
ALG13, ENSG00000263082, PTGIS, GOT2, HCP5, COA7, ENSG00000145391, ZDHHC19, ENSG00000229792, AC093620.1, ADGRE2, WNK3, AL355482.1, S100A10, AC010976.1, ENSG00000225678, ZFAND5, LOC101929104, GJA5, EPCAM, CYB5A, H4C12, ZIC4, IGFBP2, GALNT11,
LINC01962, TEX26-AS1, ENSG00000231884, ATP5MC3, RFX5, KIAA1191P2, CACNA1D, TCFL5, AC133539.1, ENSG00000230641, MLPH, ENSG00000257341, SMIM18, AC084116.1, AC013451.2, DIMT1, AC006159.2, SUSD3, DNAJC7, ZP3, MACROH2A2, ZHX2, CEP72, HADHA, ENSG00000214826,
BORCS8, SPP1, FRG1CP, AC100788.1, PPP1R14B-AS1, LINC01607, YPEL3-DT, RPL7AP5, NFE2L1-DT, TLCD3B, ACOX1, LINC00681, ENSG00000231079, AC243585.1, LINC00189, PLA2G3, HOXA6, FSTL5, ANKRD36, C14orf93, ENSG00000255121, TRRAP, IFT122, ANO7, ENSG00000280212,
PDLIM2, AC025183.3, ZNF428, DYNC2H1, RIDA, BRD3, ADGRB2, LOC124900637, ENSG00000231622, ATP1B2, ENSG00000188365, LOC100128655, SEC31B, CCDC47, HNRNPUL2, PRLR, GPR158, LINC00838, LOC124904642, AC008264.2, PAN2, SPIDR, ARNT, CLVS2, UICLM,
SLC5A4P1, C8orf58, NADK2, LRRC51, DENND3-AS1, LINC02709, ENSG00000279799, MEGF10, IQCH-AS1, RGS17, TUBA1A, CHRNA3, ENSG00000264148, SDR39U1, SMARCA2, PTPN14, GARNL3, LOC107984851, MCC, C6orf58, SLC25A51, PPFIA1P1, EXOC4, CFLAR-AS1, MAST4,
NUDT9, FTSJ3, H2AZ2-DT, ZNF827, TEX38, EFCAB13, EDN1, ARPP21, ENSG00000226668, NPPB, ENSG00000259635, HS1BP3-IT1, MT-TT, ENSG00000236355, ADAMTS9, LBH, MRPL15, CCT6A, ENSG00000266844, ZNF43, SHISA5, LOC100287808, ZBTB8A, FGL1, BCO1,
RPL37A, LINC01128, ENSG00000227175, AQR, CEBPZOS, HNRNPRP2, LLGL1, LOC105378482, SLC17A3, CEP44, RBKS, SDSL, AHRR, ARFGAP3, POLG2, YPEL2, PLEKHO2, PDIA4, EML5, PRELID2, SMARCE1, FER1L4, LRFN4, ZNF516, DCDC2C,
EIF2AK2, AC119677.1, SEPTIN7, PRR7, ALKBH3, SPSB1, ENSG00000270598, ADGRB3, IRX3, INTS1, NPLOC4, IGHV3-36, LOC105372725, TSR3, DPP3, TMBIM4, MMP28, RPL32, KLF2-DT, AFF1, UBE2I, H2BC7, SOWAHD, COQ4, FA2H,
AC118755.1, PRAME-AS, SLCO4A1, COPS2, ENSG00000256155, PAQR9, ATP1B3, SLC66A2, AC099508.1, NOP2, AP002856.3, HERC6, UQCRB, PTGES2-DT, MOGAT2, CBR3, CRK, ENSG00000215900, AL355803.1, ENSG00000227110, PELP1, ENSG00000261423, CTDP1, TMEM255B, VANGL1,
ENSG00000273345, SLC19A2, AC007849.1, BOC, WDR20, SERPING1, EMB, ENSG00000215154, GTF3C3, RN7SKP103, ANKRD18B, EIF3F, SMO, TBXAS1, TRIM28, KANSL1, SMC1A, CAPZB, DYNC1I2, DFFA, KIAA1671-AS1, LTV1, USP32, LY6H, PDE3B,
AGRN, MIR6718, KRT18, ATXN7L2, PLEKHA7, ITGB6, CYP1B1-AS1, AC234772.2, PLAAT1, MAD2L1BP, LOC105372988, TBC1D22A, ENSG00000267618, ERMP1, RPL7AP8, MARF1, PUM1, IL17RC, EFCAB8, IRF3, SNX11, VANGL2, AKAP2, FOXP4, RPL7P49,
ZNF224, ENSG00000229692, C17orf114, GPR87, LINC02172, FTO, OLMALINC, ITGB1, GCFC2, ERCC6L2, RN7SL521P, PRPF4, ENSG00000251196, ENSG00000239332, SLC16A7, ENSG00000279766, LINC00862, SPACA7, SNHG19, RNU6-652P, GCC2-AS1, ENSG00000258788, TTC3-AS1, POLD1, SLC9A8,
AL583722.2, NEGR1, PDE4D, RNFT1-DT, MARCHF2, MGC12916, AC104461.1, USP9X, TINF2, ENSG00000230604, LINC01549, TBX5, XPNPEP2, ZNF10, ZSCAN2, SNRPB, SLC26A9, AC127024.2, AC024267.6, DGAT2, GLRA1, NTS, ENSG00000224758, LINC01410, AL162385.2,
SRSF7, ENSG00000251131, AGO2, MC1R, RHOG, LOC102723324, ENSG00000280050, LIG1, PRRC2B, AC005096.1, MED10, PES1, CD36, ENSG00000279613, UNC80, AL450468.2, GPC6, ENSG00000279641, WAPL, MIR302A, RPL5P1, LITAF, MBNL1, NFX1, ENSG00000230690,
SORBS1, TMEM222, ENSG00000242816, LINC02154, BAIAP2, MATR3, AL161668.1, SMC3, B9D1, AJUBA, CHKA, ERICH5, LOC105376713, HERPUD1, TYRO3, NMBR, ENSG00000205534, MFSD12, MIR1245B, HAUS6, SYDE1, SEPHS1P6, NOP53, SLC47A1, CAPZA1,
FIGNL1, NSMCE3, ITM2A, TRIP6, PGM3, ENSG00000234816, EGFLAM-AS5, CENPH, TRIM56, ENSG00000232208, LBX1, RYR2, TMEM135, TMEM145, GDAP1L1, ENSG00000280161, SLC5A6, LY75, CRACDL, MILIP, AL008582.1, SMAD5, PXDN, ENSG00000226608, CACYBP,
DDX55, GAS1, DDX50, UBC, ENSG00000225675, ENSG00000269787, ID1, AC025465.3, ENSG00000276530, MYL6B-AS1, PFKFB3-AS1, ECEL1, MIR3135B, C10orf95-AS1, RN7SL150P, AL353052.2, MIR30A, TGIF1, CEP78, PAMR1, TMEM258, FST, ZNF143-AS1, MPZL2, ADA2,
ST8SIA2, PRPF6, BHLHE23, CBLL1-AS1, CHRNA1, CNKSR1, MAD2L1, SNORA70, SCAF1, MRPS31, RNU7-67P, FCHSD2, TRAF3, AC025370.1, STK40, REST, USP3-AS1, TPT1, KLC2, ENSG00000238344, SPOP, AC092139.1, ELOVL3, NCOA1, CPNE2,
IFRD1, AC020551.1, NEU3, JAK2, ENSG00000264300, ASCC2, HIF1A, TBKBP1, PCNPP2, ENSG00000255234, H4C4, GALNTL5, ENSG00000276089, SLC23A2, PLXNC1, DLG5, MGAT4B, TTYH3, ETV5, CHRNG, PPFIA2, LOH12CR2, CABLES1, ENSG00000228506, PPIL2,
SYNC, CNTNAP5, KLHL13, HMGN3-AS1, CCNB1, ANKRD1, TRAM2-AS1, AC128709.1, MYLK, DIAPH2-AS1, H2AC8, CHMP1B, TMEM178B, LMO3, AC013437.1, KIFAP3, HMGN1, MFSD11, NEK1, LINC02325, PITX1-AS1, CCPG1, NETO2, AGFG1, ENSG00000249367,
MUC12-AS1, ENSG00000188185, OGDHL, INO80, CKMT2-AS1, FENDRR, ZC2HC1C, CCDC142, BRWD1, ERBB3, LINC00547, TMEM220, FAM163B, ENSG00000258999, MSMO1, TMEM47, SLC16A10, GTF2E2, FAH, STAP2, AP000864.1, SCLT1, CYP1D1P, SRSF11, OPCML-IT1,
ENSG00000252284, SLC7A2-IT1, GOLGA2, ABHD13, EHF, SNCA, KRTAP13-3, AP001094.2, MIR3924, LINC02018, P4HTM, IFT25, LOC101929494, THAP8, AL034428.1, RPS6KA3, SNORD114-26, KYAT1, UBE2N, LRWD1, PGCKA1, AC068987.3, CAMTA2, CTBP2, GAS5,
ENSG00000271853, SPATS2L, MAP7-AS1, ENSG00000259917, ENSG00000253330, EXOSC8, ERF, LRRTM4, GALNT7, CTC1, SEM1, ENSG00000266865, CLDN12, LOC105378464, AC004466.1, RBMS3-AS1, MDN1, TRAM1L1, AIMP2, CENPP, GCLM, LINC01484, ITPRID1, ZNF56P, SIPA1L3,
HOXB-AS1, STARD7, ADH6, LMO7, AC015813.1, SCRN3, FGFR4, ACOT8, FOXN3-AS1, ATP6V1G2, PODXL, ELL, THAP7, ENAH, TUBGCP5, ARPC2, SMIM14, H1-1, CDK12, ENSG00000224727, TBCEL, ENSG00000280671, RAD54B, KASH5, RAB3D,
RNF213, H3-3B, CDK18, ZNF516-AS1, TMEM213, ENSG00000223791, POMT2, SNORD61, RPL15P11, ENSG00000235121, MROH6, ZNF232, SMAD6, STAM-DT, LEPR, GTF2IRD1, CNTNAP2, TLE2, TRBJ2-2, STAG1, VTI1A, ENSG00000262880, ENSG00000233613, MYOZ3, LRRC46,
ADCY6-DT, ENSG00000235647, GRB2, NYAP1, ENSG00000253819, PIEZO1, PLBD1-AS1, ENSG00000255145, AL133342.1, CRIPTO, IGLVV-66, ENSG00000272273, IKZF5, RBMS3-AS3, IL17RA, ENSG00000243507, PLEKHG2, AC005304.3, SRP14, CD276, EGLN3, IQCB1, AL591845.1, RASSF3-AS1, ENSG00000203706,
SYN2, LOC124901355, ENSG00000259750, ENSG00000219992, CDK7, ENSG00000258503, AL445645.1, HSPB2-C11orf52, TMEM35B, ARHGAP40, MIR326, ADD2, CD99, CADM4, TRIM31-AS1, NCAPG2, ENSG00000251661, ENSG00000227540, TMEM98, CNPY2, BLOC1S2, AC027801.1, H2AC12, AC109471.1, PATJ,
LOC102724479, TUBB8P1, ADARB2, SLC26A3, ROCK1P1, SEMA6A, MTMR2, IRF2BP2, MT-RNR2, BTLA, HS3ST5, AC104071.1, AC072062.1, ENSG00000279939, LINC00648, SOWAHC, TJP2, MBTPS1, TRIM6-TRIM34, ENSG00000248184, ENSG00000272617, DRC4, CDH3-AS1, BLNK, SGCE,
METTL8, ENSG00000245322, BCAT2, PCDHGB2, SYT8, RPL34P35, RPL21P50, HRAS, CYBA, ZNF611, BCDIN3D-AS1, ENSG00000237092, AC017100.1, C11orf65, MRPL1, ENTPD3-AS1, MAD1L1, SUN1, AC080011.1, ENSG00000275674, ENSG00000229282, CDH2, MROH3P, HAPLN1, SDE2,
KCTD1, APEH, KLLN, MLLT11, UTS2B, S100A14, ZNF486, DNAH1, MIR5699, DPY19L3, LY6S-AS1, SLC26A2, FZD1, INTS9, PHYHIP, APLP2, GDPD5, CAPN7, RBM15, GFRA4, ENSG00000258017, LINC01833, AAMDC, ATG4B, ENSG00000280177,
SLC25A16, JOSD1, SEPTIN10, PIGS, ENSG00000229345, CDKN1C, LDLRAD3, RN7SL863P, ENSG00000226900, CDH3, LINC01270, SLC22A2, GTF2A2, ENSG00000272677, ZCCHC24, C7orf78, SRPRA, SOCS5P2, GAS2L1, ENSG00000279306, ZEB1-AS1, PHC1, ZIC3, JPT1, SAC3D1,
STRADB, ENSG00000269859, SFSWAP, EMC8, ANAPC13, KATNIP, ENSG00000254275, SACK1G, ZNF524, RC3H1, MYBL1, DMXL1, ENSG00000272274, ESAM-AS1, NKAPD1, METTL1, LINC02985, SMC1B, PCBP4, SAPCD1, UTP20, FAM9B, AL157413.1, LOC100506474, ECHDC2,
CSK, NINJ2-AS1, PMS2P3, RPL26L1, NKX6-1, PIGB, B2M, GSS, C4orf36, LINC01547, NDUFA8, H3C6, QRFPR, PCGF6, SNORD54, CNTN4, ENSG00000283117, CWC22, ENSG00000227307, OTUD6B, USP53, AVPI1, ZSCAN22, TUG1, FGD3,
RAP1GAP, MIR670, AC091045.1, DDX31, ARHGAP22, MT-TG, MRPL21, ENSG00000229938, RNF208, MAP4K3, DYNLT4, SLC29A1, ROBO2, AC053503.5, CCDC15, TSPAN13, AGAP1, RN7SL774P, EHBP1-AS1, TATDN3, MYCL-AS1, EFCAB7, C1orf35, ANKRD49, ENSG00000225446,
AC012508.1, MCM8-AS1, AL133406.3, C2CD4C, HDAC1, RGR, RIPK2, GABARAPL1, PEDS1, ENSG00000279166, TRIM22, CCND3, NUP42, COL2A1, BRINP3-DT, PISD, EPHB2, HPS1, ENSG00000229256, IL10RB, SETBP1, KRTAP10-11, NGB, ECSCR, LINC01511,
AC090572.3, GFER, XRCC1, ZFP1, ENSG00000226212, PHACTR2, TRPA1, GNB1L, SH3TC2-DT, ZNRF2, IL12RB2, DPYSL5, RNA5SP498, KBTBD4, ENSG00000258754, EPSTI1, CERS6, ZNF433, AC037486.1, COL5A1, LOC107984574, ACBD5, GMPPB, CASC11, ENSG00000229782
